# prochlorperazine

Organism: Homo sapiens
Source: DrugCentral

Targets (29):
- ADRA1A (adrenoceptor alpha 1A): pKi 7.622; gpcr
- ADRA1D (adrenoceptor alpha 1D): pKi 7.886; gpcr
- ADRA2A (adrenoceptor alpha 2A): pKi 7.201; gpcr
- ADRA2B (adrenoceptor alpha 2B): pKi 8.324; gpcr
- ADRA2C (adrenoceptor alpha 2C): pKi 7.921; gpcr
- CHRM1 (cholinergic receptor muscarinic 1): pKi 6.613; gpcr
- CHRM2 (cholinergic receptor muscarinic 2): pKi 5.956; gpcr
- CHRM3 (cholinergic receptor muscarinic 3): pKi 6.493; gpcr
- CHRM4 (cholinergic receptor muscarinic 4): pKi 6.721; gpcr
- CHRM5 (cholinergic receptor muscarinic 5): pKi 6.801; gpcr
- CYP1A2 (cytochrome P450 family 1 subfamily A member 2): pIC50 5.699; enzyme
- CYP2D6 (cytochrome P450 family 2 subfamily D member 6 (gene/pseudogene)): pIC50 6.523; enzyme
- DRD1 (dopamine receptor D1): pKi 7.108; gpcr
- DRD2 (dopamine receptor D2): antagonist; mechanism of action; pKi 8.764; gpcr
- DRD3 (dopamine receptor D3): antagonist; mechanism of action; pKi 8.611; gpcr
- DRD4 (dopamine receptor D4): pKi 7.17; gpcr
- FYN (FYN proto-oncogene, Src family tyrosine kinase): pIC50 5.245; kinase
- HRH1 (histamine receptor H1): pKi 7.723; gpcr
- HTR1A (5-hydroxytryptamine receptor 1A): pKi 5.229; gpcr
- HTR2A (5-hydroxytryptamine receptor 2A): pKi 7.824; gpcr
- HTR2B (5-hydroxytryptamine receptor 2B): pKi 7.187; gpcr
- HTR2C (5-hydroxytryptamine receptor 2C): pKi 6.914; gpcr
- HTR6 (5-hydroxytryptamine receptor 6): pKi 6.907; gpcr
- KCNH2 (potassium voltage-gated channel subfamily H member 2): pKi 5.82; ion channel
- SIGMAR1 (sigma receptor chaperone 1): pKi 7.638; membrane receptor
- SLC22A1 (solute carrier family 22 member 1): pIC50 4.3; transporter
- SLC6A2 (solute carrier family 6 member 2): pKi 6.402; transporter
- SLC6A3 (solute carrier family 6 member 3): pKi 5.86; transporter
- SLC6A4 (solute carrier family 6 member 4): pKi 6.207; transporter
